Organism: Rattus norvegicus
Source: miEAA, GO Annotations indirect mature

microRNAs (7):
- rno-miR-133a-5p
- rno-miR-145-5p
- rno-miR-181a-5p
- rno-miR-30a-5p
- rno-miR-30b-5p
- rno-miR-30c-5p
- rno-miR-34a-5p

microRNA set: 14-3-3 protein binding (GO:0071889)
